Organism: Homo sapiens
Source: Harmonizome dataset GO Molecular Function Annotations 2023
Set type: molecular function
Association: gene-molecular function associations from curated gene annotations
Measurement: association by literature curation

Genes (8):
ADAT2, ADAD2, ADARB1, ADAT1, ADAT3, ADARB2, ADAD1, ADAR

Gene list: tRNA-specific adenosine deaminase activity
Catalysis of the reaction: adenosine + H2O = inosine + NH3, in a tRNA molecule. (Gene Ontology, GO_0008251)
Link: http://amigo.geneontology.org/amigo/term/GO:0008251
